# GOMF_ATP_DEPENDENT_DNA_DAMAGE_SENSOR_ACTIVITY

Organism: Mus musculus
Source: MSigDB 2026.2.Mm, GO molecular function

ATP-dependent DNA damage sensor activity

Members (17):
Dmc1, Ercc6, Mlh1, Mlh3, Msh2, Msh3, Msh4, Msh5, Msh6, Pms1, Pms2, Rad51, Rad51b, Rad51c, Rad51d, Xrcc2, Xrcc3

Exact source: GO:0140664
